Disease: Oral Submucous Fibrosis
Species: Homo sapiens
Database: DisGeNET, all sources
UMLS: C0029172
Class: Disease or Syndrome

Score 0.3 or more (18):
- TGFB1 (transforming growth factor beta 1)
- MMP9 (matrix metallopeptidase 9)
- PTGS2 (prostaglandin-endoperoxide synthase 2)
- ZEB1 (zinc finger E-box binding homeobox 1)
- COL1A2 (collagen type I alpha 2 chain)
- FGF2 (fibroblast growth factor 2)
- MMP1 (matrix metallopeptidase 1)
- TIMP1 (TIMP metallopeptidase inhibitor 1)
- COL1A1 (collagen type I alpha 1 chain)
- CST3 (cystatin C)
- CTLA4 (cytotoxic T-lymphocyte associated protein 4)
- LOX (lysyl oxidase)
- MMP2 (matrix metallopeptidase 2)
- TNF (tumor necrosis factor)
- MICA (MHC class I polypeptide-related sequence A)
- IFNG (interferon gamma)
- IL6 (interleukin 6)
- CXCL8 (C-X-C motif chemokine ligand 8)

Score below 0.1, mostly text-mined (88):
TP53 CYP1A1 GSTM1 GSTT1 HIF1A ACTB CYP2E1 EGR1 ENO1 MMP3 MT-CO2 PPIA SMN1 SMN2 MTCO2P12 NAT2 ABO ANGPT1 BIRC5 FAS FASLG AR CCND1 BMP4 BMP7
BSG CA9 CALR CASP8 CD34 COMP CCN2 CTNNB1 CYP3A5 EGF ERBB2 FGFR3 FGFR2 CXCL1 SERPIND1 HLA-DRB1 HMOX1 HTC2 KRT19 LUM TM4SF1 SMAD2 MDM2 CXCL9 NFKBIA
NOTCH4 SERPINE1 PLG PSMA1 PTMA RARRES1 BRD2 S100A1 S100A4 S100B CCL2 SFRP4 TGM2 TM7SF2 VIM XRCC3 PABPN1 GPRC5A PPIG EIF2AK3 ZEB2 YAP1 WIF1 TPSD1 DKK3
MED15 SLCO6A1 NCOA7 LINC00974 CYCSP38 GSTK1 MIR200B MIR200C MIR203A MIR499A MIR1246 LINC01672 GAS5-AS1
